# Hyperlipoproteinemia

Organism: Homo sapiens
Source: Human Phenotype Ontology gene annotations

An abnormal increase in the level of lipoprotein cholesterol in the blood.

Genes with this phenotype in their diseases (1):
- GPIHBP1 (glycosylphosphatidylinositol anchored high density lipoprotein binding protein 1): hyperlipoproteinemia, type 1D (OMIM:615947)

Further genes annotated to more specific terms (39):
- VMA12 (vacuolar ATPase assembly factor VMA12)
- ALB (albumin)
- APOB (apolipoprotein B)
- EPHX2 (epoxide hydrolase 2)
- APOE (apolipoprotein E)
- UBR1 (ubiquitin protein ligase E3 component n-recognin 1)
- ABCG8 (ATP binding cassette subfamily G member 8)
- PPP1R17 (protein phosphatase 1 regulatory subunit 17)
- LRP6 (LDL receptor related protein 6)
- TMEM43 (transmembrane protein 43)
- ABCA2 (ATP binding cassette subfamily A member 2)
- PCSK9 (proprotein convertase subtilisin/kexin type 9)
- VMA22 (vacuolar ATPase assembly factor VMA22)
- LPL (lipoprotein lipase)
- APOC2 (apolipoprotein C2)
- LDLR (low density lipoprotein receptor)
- SLC25A13 (solute carrier family 25 member 13)
- CYP7A1 (cytochrome P450 family 7 subfamily A member 1)
- LDLRAP1 (low density lipoprotein receptor adaptor protein 1)
- DYRK1B (dual specificity tyrosine phosphorylation regulated kinase 1B)
- EMD (emerin)
- LMNA (lamin A/C)
- GHR (growth hormone receptor)
- CELA2A (chymotrypsin like elastase 2A)
- SMPD1 (sphingomyelin phosphodiesterase 1)
- CEP19 (centrosomal protein 19)
- TTPA (alpha tocopherol transfer protein)
- LIPC (lipase C, hepatic type)
- SYNE2 (spectrin repeat containing nuclear envelope protein 2)
- LIPA (lipase A, lysosomal acid type)
- FHL1 (four and a half LIM domains 1)
- LCAT (lecithin-cholesterol acyltransferase)
- APOA5 (apolipoprotein A5)
- SYNE1 (spectrin repeat containing nuclear envelope protein 1)
- APOA2 (apolipoprotein A2)
- SLC7A7 (solute carrier family 7 member 7)
- ABCG5 (ATP binding cassette subfamily G member 5)
- CETP (cholesteryl ester transfer protein)
- APOC3 (apolipoprotein C3)

Identifier: HP:0010980
Parent terms: is a Abnormal circulating lipoprotein cholesterol concentration
Child terms with annotated genes: Elevated circulating LDL-C concentration (33); Elevated circulating VLDL-C concentration (5); Elevated circulating HDL-C concentration (3); Increased circulating chylomicron concentration (4)
